Organism: Homo sapiens
Source: LncTarD

Positively regulated targets (1):
- KLF8 (KLF transcription factor 8): Urinary bladder cancer, interact with protein, cancer progression(+); PMID 30528231

Regulator (lncRNA or gene): ELF3-AS1 (ELF3 antisense RNA 1)
